# Pulmonary artery vasoconstriction

Organism: Homo sapiens
Source: Human Phenotype Ontology gene annotations

Genes with this phenotype in their diseases (1):
- BMPR2 (bone morphogenetic protein receptor type 2): pulmonary hypertension, primary, 1 (OMIM:178600, frequent)

Identifier: HP:0005308
Parent terms: is a Abnormal pulmonary artery physiology
